Organism: Homo sapiens
Source: ChEA3 tissue library, retina
Content: genes co-expressed with the factor in samples of this tissue

Co-expressed genes (300):
USF2, SGTA, TFPT, GPS2, GARIN5A, CDIPT, ZNF358, RANGRF, ESS2, LCMT1, TMEM11, NECAB3, ZNF574, SLC25A11, TCEA2, TESK1, DEDD2, CDK2AP2, UBN1, PRR14, FAM117A, DNAL4, VPS25, COX4I1, MRPL34,
ATP6V0B, RPS15, NUDT16L1, UBE2M, FIZ1, MLST8, STX5, IDH3G, MPV17L2, SCAND1, NDUFA11, CC2D1A, ATP6V1F, COA3, MIEN1, TECR, NDUFB10, NAA38, FBRS, CHMP2A, PSENEN, ALKBH7, EDF1, PARD6A, UQCR11,
TMEM219, NDUFB7, DDRGK1, DCTN3, TRIR, POLR2I, SPATA2, RNF40, PRDX2, C1orf122, CDC34, NDUFA7, SLC25A23, UBL7, GET3, WDR83, TBC1D17, C19orf53, GPR137, ZNF428, GPR108, ACOT8, TMUB2, BAD, RALY,
B3GAT3, MAPK3, ZFYVE19, RHBDD2, BTBD2, KCTD13, MARK4, RANBP3, SOX15, RNASEK, PREB, SLC35H1, NDUFS8, KCTD2, MLLT1, ABHD8, SNU13, ACO2, CNPPD1, SLC25A6, COX6B1, SYVN1, MPND, ATP6V0C, FKBP8,
TIMM17B, ZNF319, CAMSAP3, RAB11B, EMC6, UQCR10, TMEM94, RNF167, CLPTM1, VPS37C, NAPA, RABAC1, DYNLRB1, LENG1, CHCHD10, ATP5F1D, R3HDM4, STUB1, ZER1, PCIF1, PEF1, NDUFA13, HSPBP1, SGSM3, MYPOP,
PPP1R7, GSK3A, NAT14, YJU2, EVI5L, TRMT112, SMDT1, ERG28, ATP6AP1, ZNF524, SAMD10, SPHK2, INAFM1, ARL8A, EPS15L1, NDUFA6, PTOV1, ATG13, TXN2, THAP7, LIN37, PSMC4, AURKAIP1, GOT2, GPS1,
ZFTRAF1, ZBTB45, NDUFA3, IP6K1, TMEM222, CBX4, ASMTL, FAU, COX5B, ELOB, RNF10, GORASP2, BACC1, NPRL3, TLE5, NDUFB9, VEGFB, DYRK1B, PAQR4, PPDPF, ROMO1, RABGGTA, RNF181, ZNF213, CASKIN2,
WBP1, VPS28, TMEM9, ZNF784, NDUFS7, ECSIT, COX10, DCAF15, PI4KB, MPP2, TBKBP1, SHARPIN, AIP, XAB2, GRINA, PMM1, AK1, RBM42, GEMIN7, MICOS13, TRAPPC6A, PPP2R1A, LHPP, MEA1, MIR1199,
PNKD, MED16, BLOC1S1, DCXR, PSMF1, VPS4A, POLR2J, PPP6R2, CHMP6, SH2B1, ZNF629, RPS19BP1, NDUFAF3, PDK2, MRPL28, SEZ6L2, SF3B5, IPO13, MRPL38, MRPL54, MAP1LC3A, ZNF444, UQCRQ, WDR24, ATP5ME,
BCKDHA, NRSN2, ATP5PF, ARFIP2, SPAG7, DGAT1, CCDC9, PDXP, NDUFAB1, ZNF777, ATG4D, MRPS7, TMEM230, AP1B1, PET100, TNK1, PRDX5, COPE, NDUFA8, PEX39, WDR83OS, ZNF205, RFXANK, C16orf86, SMARCB1,
SDHAF1, PSMD3, UBB, RNF113A, TRAPPC1, PMVK, SMIM26, RPL36, NR1H2, SLC6A8, FARSA, MOB2, PACS2, EMC9, YIPF2, SDR39U1, RNF208, MLF2, DGCR6L, MRPL41, VPREB3, UBA52, DNAJB1, HAGH, PSMC5,
MAP2K7, RTL8A, SPSB3, CDIP1, THTPA, OCEL1, PIN1, BSG, PSMD8, TBC1D22A, POM121, DHPS, OVCA2, LYPLA2, ZNF787, MAP2K2, UBL5, SMARCA4, PAM16, LSM7, NDUFB11, SART1, PPP1R11, DPM3, PEPD

Transcription factor: ZNF768 (zinc finger protein 768)
